cysteine dioxygenase activity
Caenorhabditis elegans, Gene Ontology annotations

Catalysis of the reaction: L-cysteine + O2 = 3-sulfino-L-alanine + H+.

Identifier: GO:0017172
Parent terms: is a oxidoreductase activity, acting on single donors with incorporation of molecular oxygen, incorporation of two atoms of oxygen
Aspect: molecular function
Evidence codes: IBA biological aspect of ancestor; IEA electronic annotation

Genes annotated directly (1):
- cdo-1 (Cysteine dioxygenase 1): enables, IEA; IBA
